Organism: Homo sapiens
Source: Enrichr library CellMarker Augmented 2021
Set type: marker genes of a cell type
Resource: http://biocc.hrbmu.edu.cn/CellMarker/

Genes (90):
- APELA (apelin receptor early endogenous ligand)
- HHLA1 (HHLA1 neighbor of OC90)
- SALL3 (spalt like transcription factor 3)
- PRDM14 (PR/SET domain 14)
- CDX4 (caudal type homeobox 4)
- ORC6 (origin recognition complex subunit 6)
- TYRO3 (TYRO3 protein tyrosine kinase)
- NODAL (nodal growth differentiation factor)
- CRIPTO (cripto, EGF-CFC family member)
- FBN3 (fibrillin 3)
- PCDH11X (protocadherin 11 X-linked)
- GJC1 (gap junction protein gamma 1)
- UCMA (upper zone of growth plate and cartilage matrix associated)
- NKX1-2 (NK1 homeobox 2)
- CRIPTO3 (cripto, EGF-CFC family member 3)
- L2HGDH (L-2-hydroxyglutarate dehydrogenase)
- TERF1 (telomeric repeat binding factor 1)
- DNMT3B (DNA methyltransferase 3 beta)
- SPMIP5 (sperm microtubule inner protein 5)
- DPPA2 (developmental pluripotency associated 2)
- OTX2 (orthodenticle homeobox 2)
- DPPA3 (developmental pluripotency associated 3)
- HES3 (hes family bHLH transcription factor 3)
- NANOGP1 (Nanog homeobox pseudogene 1)
- NR6A1 (nuclear receptor subfamily 6 group A member 1)
- SALL4 (spalt like transcription factor 4)
- KNOP1 (lysine rich nucleolar protein 1)
- CER1 (cerberus 1, DAN family BMP antagonist)
- ECEL1P1 (endothelin converting enzyme like 1 pseudogene 1)
- ANKRD18CP (ankyrin repeat domain 18C, pseudogene)
- ZBTB8A (zinc finger and BTB domain containing 8A)
- TRIML2 (tripartite motif family like 2)
- NASP (nuclear autoantigenic sperm protein)
- VASH2 (vasohibin 2)
- B3GALT5 (beta-1,3-galactosyltransferase 5)
- NMRK2 (nicotinamide riboside kinase 2)
- ATXN3 (ataxin 3)
- NANOG (Nanog homeobox)
- CLDN19 (claudin 19)
- DPPA5 (developmental pluripotency associated 5)
- VSIG10 (V-set and immunoglobulin domain containing 10)
- FLVCR1 (FLVCR choline and heme transporter 1)
- TUNAR (transmembrane neural differentiation associated intracellular calcium regulator)
- DPPA4 (developmental pluripotency associated 4)
- ZSCAN10 (zinc finger and SCAN domain containing 10)
- SCGB3A2 (secretoglobin family 3A member 2)
- PODXL (podocalyxin like)
- ZNF121 (zinc finger protein 121)
- VRTN (vertebrae development associated)
- ZIC3 (Zic family zinc finger 3)
- POU2F1 (POU class 2 homeobox 1)
- GABRB3 (gamma-aminobutyric acid type A receptor subunit beta3)
- FAM124A (family with sequence similarity 124 member A)
- ABHD12B (abhydrolase domain containing 12B)
- POU5F1 (POU class 5 homeobox 1)
- FOXI3 (forkhead box I3)
- FOXH1 (forkhead box H1)
- TSSC2 (tumor suppressing subtransferable candidate 2 (pseudogene))
- IGDCC3 (immunoglobulin superfamily DCC subclass member 3)
- TEX13B (testis expressed 13B)
- ADGRG2 (adhesion G protein-coupled receptor G2)
- CECR2 (CECR2 histone acetyl-lysine reader)
- GRID2 (glutamate ionotropic receptor delta type subunit 2)
- GABRP (gamma-aminobutyric acid type A receptor subunit pi)
- GRM4 (glutamate metabotropic receptor 4)
- LIN28A (lin-28 RNA binding posttranscriptional regulator A)
- DDX25 (DEAD-box helicase 25)
- CRYGEP (crystallin gamma E, pseudogene)
- ACVR2B (activin A receptor type 2B)
- FGF4 (fibroblast growth factor 4)
- ZNF850 (zinc finger protein 850)
- GDF3 (growth differentiation factor 3)
- CALB1 (calbindin 1)
- C1orf94 (chromosome 1 open reading frame 94)
- SLC7A3 (solute carrier family 7 member 3)
- LRRK1 (leucine rich repeat kinase 1)
- CA14 (carbonic anhydrase 14)
- TRIM71 (tripartite motif containing 71)
- L1TD1 (LINE1 type transposase domain containing 1)
- OR52A1 (olfactory receptor family 52 subfamily A member 1)
- ACOXL (acyl-CoA oxidase like)
- ZFP42 (ZFP42 zinc finger protein)
- CCDC172 (coiled-coil domain containing 172)
- CLDN6 (claudin 6)
- PLEKHG4B (pleckstrin homology and RhoGEF domain containing G4B)
- IL17RD (interleukin 17 receptor D)
- DRAXIN (dorsal inhibitory axon guidance protein)
- NANOGP8 (Nanog homeobox retrogene P8)
- ZBTB8B (zinc finger and BTB domain containing 8B)
- CHST6 (carbohydrate sulfotransferase 6)

Gene list: Embryonic Stem cell:Tooth
